# dihydrolipoamide metabolic process

Organism: Rattus norvegicus
Source: Gene Ontology annotations
Aspect: biological process
Evidence codes: IDA direct assay

The chemical reactions and pathways involving dihydrolipoamide, the reduced form of lipoamide, produced as an intermediate in the reactions in which lipoamide acts as a cofactor.

Genes annotated directly (1):
- Dld (dihydrolipoamide dehydrogenase): involved in, IDA PMID:8981046

Identifier: GO:0051068
Synonyms: dihydrolipoamide metabolism; dihydrothioctamide metabolic process; dihydrothioctamide metabolism
Parent terms: is a sulfur compound metabolic process
